Organism: Homo sapiens
Source: Enrichr library Enrichr Submissions TF-Gene Coocurrence
Set type: genes that most often occur with a transcription factor in gene lists submitted by users
Resource: http://amp.pharm.mssm.edu/Enrichr

Genes (299):
ACTA1, ADCYAP1, ADRA2A, AJAP1, ALDH1A2, ALX1, ALX3, ALX4, ANK1, ASCL1, ATF3, AURKB, BARHL1, BARHL2, BARX1, BARX2, BCL11A, BDNF, BHLHE40, BMP2, BMP7, CACNA1A, CACNA1B, CACNA1E, CASZ1,
CCN1, CDH19, CDH22, CDH4, CDH8, CDX2, CELF4, CELSR1, CHD6, COL2A1, COMP, CRABP2, CXCL10, CXCL12, CYP1B1, CYP26B1, DDR2, DLC1, DLGAP2, DLK1, DLX1, DLX2, DLX5, DLX6, DMRT2,
DMRTA2, DPP6, EBF1, EBF2, EBF3, EDN3, EFNA2, EGR1, EGR2, EGR3, ELAVL2, EMX2, EN1, EN2, EOMES, ERBB4, ESR1, ESRRG, EVX1, EVX2, EYA2, FEV, FEZF2, FGFR1, FGFR2,
FLI1, FMO4, FN1, FOS, FOXA1, FOXA2, FOXB1, FOXC1, FOXC2, FOXD1, FOXD3, FOXE1, FOXF1, FOXF2, FOXG1, FOXL2, FOXQ1, FZD10, GAD1, GAD2, GALNT17, GATA2, GATA3, GATA4, GATA5,
GATA6, GBX2, GDNF, GFI1, GFRA1, GLI2, GREM1, GRIK3, GSC, GSX1, HAND1, HAND2, HHAT, HHIP, HIC1, HMX1, HOXA10, HOXB13, HOXB3, HOXB5, HOXB9, HOXC10, HOXC13, HOXC4, HOXC6,
HOXC8, HOXD10, HOXD11, HOXD13, HOXD3, HOXD9, ID4, IGF2, IGFBP2, IGFBP3, IGFBP5, INSM1, IRF8, IRX1, IRX2, IRX3, IRX4, ISL1, KCNJ3, KCNK2, KIF26B, LEF1, LGALSL, LHFPL3, LHX1,
LHX2, LHX3, LHX5, LHX6, LHX8, LHX9, LMX1A, LMX1B, LOXL2, LPAR1, MAFB, MECOM, MEIS1, MEIS2, MNX1, MOCOS, MRTFA, MSC, MSX1, MSX2, MYOD1, NAV2, NCOA3, NEFM, NEUROD1,
NEUROD2, NEUROG1, NEUROG2, NFATC1, NFIA, NFIB, NFIX, NKX21, NKX22, NKX23, NKX25, NKX32, NKX61, NKX62, NPPC, NPR3, NPY, NR2E1, NR2F1, NR2F2, NR4A2, NR5A1, NR5A2, NRN1, NTN1,
NTRK2, OLIG1, OLIG2, ONECUT1, ONECUT2, OSER1, OSR2, OTP, OTX1, OTX2, PAX2, PAX3, PAX5, PAX6, PAX7, PAX8, PAX9, PCDH10, PCDH17, PCDH7, PCDH8, PDGFRA, PDX1, PENK, PHOX2B,
PITX1, PITX2, POU3F1, POU3F2, POU3F3, POU4F1, POU4F2, POU4F3, PRDM16, PRG2, PROX1, PRRX1, PTF1A, PTP4A3, PTPRN2, PXDN, RBFOX1, RUNX3, SALL1, SALL3, SATB2, SERPINB8, SFRP1, SHH, SHISA2,
SHOX2, SIM1, SIM2, SIX1, SIX2, SIX3, SIX6, SLC6A2, SLIT2, SNAI2, SOX1, SOX11, SOX14, SOX17, SOX2, SOX9, SP5, SULF1, TAL1, TBR1, TBX1, TBX15, TBX18, TBX2, TBX3,
TBX4, TBX5, TBXT, TENM4, TFAP2A, TFAP2B, TFAP2C, TINAGL1, TLX1, TLX3, TMEM132C, TRPM2, TWIST1, TWIST2, UNCX, VAX1, VSIG2, WNT5A, WT1, ZBTB16, ZFHX3, ZIC1, ZIC2, ZIC4

Set: PAX1
